Gene list: creb3l1
Organism: Homo sapiens
Source: Harmonizome dataset GeneRIF Biological Term Annotations
Set type: biological term
Association: gene-biological term associations from literature-supported statements describing functions of genes
Measurement: association by literature curation
cAMP responsive element binding protein 3-like 1. The protein encoded by this gene is normally found in the membrane of the endoplasmic reticulum (ER). However, upon stress to the ER, the encoded protein is cleaved and the released cytoplasmic transcription factor domain translocates to the nucleus. There it activates the transcription of target genes by binding to box-B elements. [provided by RefSeq, Jun 2013] (NCBI Entrez Gene Database, 90993)

Genes (3):
CREB3L1, CREB3L2, EWSR1
